Organism: Homo sapiens
Source: Harmonizome dataset HPA Tissue Gene Expression Profiles
Set type: tissue
Association: gene-tissue associations by differential expression of gene across tissues
Measurement: gene expression by RNA-seq

High expression (1128):
SLK, ERO1A, ZNF426, NAA20, S100A16, TGM1, CSTB, SH3GL1, GRPEL2, MUC21, ENSA, HMGN4, BLZF1, RAB10, RANBP9, RMND5B, NIBAN2, TMOD3, SERPINB3, CYSRT1, ZNF812P, HILPDA, KCTD11, NLRX1, TRIM16,
PRSS27, ZNF185, CAPN14, TRIM16L, ALOX12, TMPRSS11E, ECM1, PPP4R1, VPS4B, NPEPPS, EMP1, RAET1L, CIMAP2, PPP2R2A, MAL, SPINK7, ITCH, ANKRD31, GBP6, CSNK1A1, YWHAZ, ITPKC, GID8, SNX24, EEA1,
RABGGTA, TGM3, NFE2L2, MPP7, CRNN, KRT13, TMPRSS11A, CAPN1, PPL, ANXA1, CFAP20DC, ZDHHC5, GSTP1, PHACTR4, RAB11A, USP6NL, SLC7A1, TMPRSS11D, EPGN, SERPINB13, S100A11, RAB40A, PPP1CB, PGM2, KLK13,
C15orf62, CASTOR1, RNF222, PIGN, A2ML1, SACK1A, MARK2, ARLN, ARK2N, KRT6C, PADI1, TICAM1, ENDOU, DSG3, MREG, RHCG, KRT6A, VSIG10L, UGT1A7, LRP10, MGLL, SOWAHC, CCNG2, STRN, CAST,
ZDHHC13, ANKRD37, MYH8, NHP2, CRABP2, KRT4, RAET1E, FABP5, TTLL12, SERBP1, STK24, RHOD, STK35, IKZF2, TXN, FGFBP1, SPINK5, MAST4, GFOD2, CNFN, TPBG, ACOX3, LYNX1, CSTA, TCP11L2,
TTC9, SNX16, DUSP22, DMRTA2, OXSR1, GNAI3, KRT78, ERI2, PLIN3, GJB2, BOP1, SIM2, EPHA2, CCDC85C, PGD, NKX6-1, RAB2A, FCHO2, SPRR2A, CCDC12, ANKRD20A3P, SPRR2D, RAET1G, KRT6B, SERPINB4,
S100A2, SAMD9, SCGB2A2, CPNE3, MTSS1, IL12A, CTNNA1, GRHL3, ULBP2, SERPINB1, RALA, RAB1B, FAM135A, IL1RN, RAC1, SPRR3, TP53I3, WDR20, CCDC6, VPS29, SCEL, TXNDC17, HERC6, PITPNB, TPRG1,
FBXO30, CSRP2, CAMSAP1, IVL, GRIP1, BNC1, ZNF562, LYPD2, PSMD14, RNF141, DTX2, PAX9, SLC35D4, CCDC190, MYEOV, LYPD3, PGAM5, SLC16A6, GNB2, DUSP5, RPTOR, DSC2, ARF5, ALDH3A1, VPS26A,
XXYLT1, FZD10, SPRR1A, BHLHE40, KLK10, CLTB, RNASE7, CALML3, KREMEN1, MRPS10, MPZL3, ABTB3, ADAMTS17, SERPINB2, DHRS1, PGAM1, GRHL1, SPNS2, SPRR1B, ZSWIM4, HPSE, FBXO34, ARHGAP10, CLCA2, H2BC7,
S100A9, CPPED1, TGFA, DUSP7, ATP11B, EPHA1, TENT5B, PLEKHM1, PI3, BMAL2, SPRR2E, PTHLH, ZBTB5, SPTLC1, MPZL2, TWF1, UPK3BL1, NRBP1, ARF6, DBNL, GAPVD1, RALB, STMP1, WDR26, NCCRP1,
MED27, PTBP3, NSDHL, WASF2, USH1G, GLTP, CNTNAP3, SMAD3, SLC71A2, PARD3, RELCH, SLCO4A1, MEAK7, METTL8, PRDM1, UBE2K, TOX4, CEP20, RND3, CLOCK, ABI1, ZHX1, GNA15, DAPL1, HMCN2,
DNAJB1, LY6D, TECR, CRYBG2, MAB21L3, SRD5A1, KRT15, NAA15, GABRP, SPRR2F, KCMF1, EXOC4, KRT5, GJB5, STIM1, CAPNS1, LANCL3, THOC3, DOC2B, TVP23C, SULT2B1, HORMAD1, P2RY1, LY6K, FYTTD1,
TIAM1, SLC7A4, ALDH3B2, STN1, CD9, CCNYL1, IL1A, EVPL, POLR2J3, UCHL5, SLC10A6, POLR3G, SNX9, LIN54, CERS3, WDR44, JUP, MTPN, ANXA11, KRT16, NECTIN1, S100A8, RNF169, TRIM29, SLC25A43,
PYM1, GJB6, OLA1, MBOAT2, INPP1, RPP40, PPP2R5E, DKK4, RAB14, VPS37B, SH3GLB1, CNKSR3, ARID2, GPSM2, COXFA4L2, MAB21L4, CHAC1, DYNLT3, TMEM79, ARL8B, NMU, EIF6, ADAD2, ELOVL1, PERP,
NCOA2, SBSN, EFNA5, DNAJC5, ZNF750, METAP1, TRIM35, SRXN1, PMM1, TMEM40, TPRXL, FER, CNTNAP3B, TALDO1, RARG, MPHOSPH10, SLC61A1, CAMKMT, PLD2, QRFP, TAX1BP1, DESI1, BPIFB2, PITX1, MXD1,
MFSD1, SACK1D, CDK7, RLIG1, TUBD1, RHOV, SCYL2, LRTM1, MROH6, RASAL2, PKP1, HSPA4L, ZNF398, SLC35C1, BNIPL, EPS8L1, OGFOD1, ARHGAP5, EXOC1, KRT31, TMBIM1, PADI3, LPIN1, CAPNS2, CBR3,
KLK8, WDR45B, CYP4F22, HOPX, GID4, KLK12, SEMA3F, MAPK6, IFFO2, CSTF2, PLEKHN1, FAR1, KMT5A, ETF1, GDPD3, NT5C2, UBXN2A, ZNRF1, DSC3, YOD1, S100A14, SUSD4, P2RY2, RAB5IF, WNT5B,
TRIP10, ZNF57, NAGK, POLR3B, CTNNBIP1, ACER1, LGALS7B, AMMECR1, IL20RB, HEPHL1, SASH1, RAB38, USO1, DLG1, IPPK, DSP, RPS6KB2, ZNF365, UCP3, RREB1, RIPK4, SMTNL1, TGM5, FLG, BICD2,
TRNP1, TUBB6, LRRC8A, PGLYRP4, LGALS7, FRMD6, SLC39A2, FBXW4, UPP1, EFL1, SOX15, KCNK7, GIPC1, ABLIM1, CALML6, PLA2G4B, MAP3K9, MAP2K4, FOXD1, BTBD10, ANXA8, WNK1, SAMTOR, ARL4D, LY6G6C,
FNTB, ANXA8L1, FAT2, DENND2C, BAIAP2, EFNA3, HSPB1, SPAG17, HK1, PRICKLE3, CLCA4, KCNA5, SEMA4B, IL18, NCKAP5, AQP3, PRRG4, PHLDB3, IRF6, ANKRD35, FOXN3, TP63, AFG2B, VASH2, SCFD2,
TRPS1, SFN, JMJD7, TBC1D10A, ATP12A, SREK1IP1, CPA4, MALL, EPHX3, NAA50, PYGM, CD207, ZNF770, DSG1, TCAF2, DAAM1, ATP2A1, SERPINB8, ESPL1, NTN1, PER2, ACAD9, UBAP1, OSTF1, DYNLL1,
TP53AIP1, C1QTNF3, ME1, CACNG1, CRYBG1, TP53INP2, RCOR1, BARX2, RAB40AL, ADK, DUOXA1, TPD52L2, CYFIP1, HPSE2, SNX31, RAB25, GTF2IRD1, SERPINB5, MOB4, RMND5A, FMO2, UPK1A, ZNF823, AARD, SAMD12,
NCKAP1, CLIP1, TEN1, RYR1, INTS6, FCER1A, ZDHHC21, MTF1, KRT1, SDR9C7, KLHL10, ANXA2, CLIC3, OTUB2, ALS2CL, EVPLL, TTC22, ATP6V1F, PDE5A, ARSH, SPPL3, N4BP1, S100A10, PIGW, PLP2,
TMC1, TNNC2, CARD14, SLC6A11, KRT24, P2RY14, DUSP11, MYOZ1, THSD4, ATG9B, STX17, THEM5, ACP3, GPR87, MYLK2, FOXN1, TMEM154, CACNA1S, TNNT1, NIPAL1, TEX56P, TUFT1, OSBPL2, SMURF1, CLDND1,
GJB3, SVIL, ZNF431, STX6, RAB5B, INCENP, GYS2, PELI1, FAM25C, GIPC3, NPM1, STRN4, ALOX15B, CYP2F1, CSNK1G1, ITPRIP, KPNA4, SQLE, CD1A, RTKN2, GLRX3, PDZD8, NHLH2, N4BP3, TNNI1,
TXNRD3, PRDX1, AHNAK, HOXA4, UBE2F, HMOX2, ZDHHC20, FAM110C, SLC49A4, TLCD3A, LPP, LNX1, EDN2, MIOS, MAL2, TM4SF1, SMAP1, CXCR2, JAG1, TRAF7, MYH2, TOM1L2, UPK3B, SMAGP, BAG5,
RAB5A, NSRP1, APLF, GPR78, RBM8A, PITX1-AS1, NAPA, AFDN, HSPA4, MYL11, IL36R, TIPARP, MRGPRD, KCNA7, PIM1, TMEM117, SEC24C, DAAM2, ATOSA, TSPAN14, PEDS1, MVK, MTA3, CDA, SACK1G,
FHL3, EDAR, ADRB2, CCDC120, GGCT, SPTLC2, C6orf132, LGALSL, VANGL1, MYOT, PLCD4, KLF5, SSBP2, TJP1, UBE3C, EHD3, PTK6, MRPL48, DOCK9, CH25H, TVP23B, EIF4G1, PTCD1, PDCD6, TMEM134,
PTGS1, LPAR6, PLA2G3, GPR157, CTNND1, RALBP1, PLAA, KLHL40, PIR, LYLDT1, RIOX2, CASQ1, S100A7, INO80C, TMEM158, PLA2G4E, ELOVL4, KYAT3, STAU2, UBE2V2, DUOX1, STAC3, C9orf85, STK40, MYH1,
GNRHR, UBA6, RASSF9, SERAC1, MICALL1, NHERF1, VSNL1, PORCN, SLC7A5, LMO7DN, GALNT1, SACK1H, C3orf80, RNF223, MYBPC1, FETUB, WDR41, ACBD3, AHNAK2, KRTDAP, MYF6, FHIP1A, CUL3, RIOK3, LINC02899,
TNNI2, ADGRF4, PSMD1, SLN, KRT74, LYPD5, PKP3, TMOD4, LTB4R, SERTAD2, CARM1, ADIPOR1, COG5, ERC1, GAN, PRR4, UBC, ULK3, AMER1, RAB6A, CTTNBP2, AMOTL1, ZBTB7C, MYH3, ENO1,
GPR15LG, CDIN1, NSFL1C, DDI2, SLC9A9, TACSTD2, PPP1R13L, FBXO28, GNAT1, GSDMC, UBE2G1, KLF8, MAPKAP1, CD82, B3GNT5, KLHL15, MSTN, GRN, CLDN24, SLC22A14, MT1X, WDR47, ORMDL2, FKBPL, CUL4B,
NAB1, ADAM15, C1GALT1, TRIM7, TSR1, CHRND, AP3B2, KCTD9, IGSF3, REEP4, PAK6, ABHD5, CLCN1, KLC3, GUK1, RRAD, PPARD, CTSV, NUAK2, PRKAG3, SLC25A41, SLC35F6, IL23A, TMPRSS13, THOC7,
MTAP, ARHGAP40, LMO7, DIO2, LAD1, PLEKHA6, KRT14, HOXB1, TMEM108, PPP1R3D, FOXK2, ALOX12B, ALDOA, ADGRF2P, SPOP, CHIC2, IL36G, ZNF283, TXNL1, CMAS, MYC, TMTC3, KLK7, CIAO2B, DBNDD1,
PCP4L1, NPLOC4, C1orf74, OGFRL1, KLF4, ERCC6, PRIMA1, RNF39, RAPGEFL1, MYL3, KRT80, KCTD1, PFDN1, NECTIN4, TNNT3, C7orf57, FOXE1, COMMD1, TOM1, ATP2A2, SPHK1, UCHL3, TBX6, ENO3, VPS25,
MYBPC2, NIPAL4, EIF4EBP1, KLHL41, TXNDC2, KLHL2, STUM, FEM1C, RPP21, PDLIM5, DNAJC24, PINX1, CSE1L, RAB3D, ARL4A, NME1-NME2, NOD2, BROX, UBE2E1, SOX7, LRRC20, PPP1R27, TPD52L1, TOLLIP, MUCL3,
MBD5, RNF11, CKM, GABRA5, SLC27A4, RGS12, ADGRF1, PALB2, TEAD1, TRIM72, CCSER2, MYOZ3, MAP2K5, RORA, ACER3, CA3, PARD6G, YWHAQ, CRISP3, CAV3, MB, PHACTR2, ACTA1, CNST, SOX2,
PSME3, SYNPO2L, ARMH3, RNF217, EMP2, HDAC4, PRSS22, ZNG1A, MAP3K6, SFTA2, LRRFIP2, DLK2, PPP2R2C, CMKLR2, KIAA0232, PIEZO2, KRT79, RAB22A, DSTN, SMCO1, SQOR, MFSD11, PRPSAP1, MSRB3, DPH6,
CYP2E1, MYLK4, TIMM23B, SLC13A4, SDC1, PATJ, SLC25A26, ZP3, DMKN, SLC6A1, KANK1, ZNF30, KAZN, ASCC2, HDAC8, SLMAP, FSD2, PSMD11, ALOXE3, ACTG1, XG, ATMIN, KCTD5, RGS14, PDLIM3,
MACC1, ADH7, SLC36A2, MYH11, CHRM3, CXCL17, BCL2L2, ANAPC7, ANXA9, DNAJA2, RIT1, GSDMA, PGAM2, MFSD6, SBDS, MNAT1, RAB18, SLC6A15, TBC1D2, TAB3, FBXW10, WEE1, DUSP13B, FBP2, MARK1,
GPR37, MAS1L, TNNC1, FLG2, ASPG, MOB2, NMRK2, FOXG1, ABRA, PPP2R5A, EDARADD, KLK6, LMOD2, DEAF1, TFAP2C, GAPDH, HPCAL4, FARSB, CTTNBP2NL, NDUFAF2, NMRK1, SCNN1B, ABCC1, BTC, ATOSB,
RABGEF1, ATF7, HCAR2, ATXN3, RRAGC, SNX12, MID2, KEAP1, TICRR, CLPX, UNC93A, TREX2, TEC, MYH13, OSBPL10, RAD23B, SYNCRIP, POLR1G, KLK11, MYL2, LYPLA1, RRP1, MYH7, AGL, NOP16,
TTC27, CDYL, COX6A2, MRPL1, PPP1R12A, TACR2, EYA2, RPL3L, MMADHC, CMA1, ACTN4, ESYT2, TPRG1L, BTG2, PLCD1, PGPEP1L, NDFIP2, TARS1, SAMD8, MIMS1, DHRS7C, EPB41L4A, ATL2, SACK1C, PDE6A,
FOXI2, RUVBL2, MAPK13, NRAP, LAMB4, DDX52, INTS7, KRTAP5-7, CARHSP1, GSTA4, TENM2, MAFG, MTMR10, ARHGEF4, PTPRZ1, JPH3, SYPL1, ZBTB43, CSRP3, SDR16C5, UPK2, SPIN4, SOX21, FPGT-TNNI3K, SDHAF3,
APPL1, NPPC, KPNA3, MKNK2, PITPNA, B3GALNT2, PLEKHA1, EIF4H, SRL, AGBL1, NOTCH2NLA, NCK1, YBX3, C19orf47, PABPC1, PPP1R3C, C12orf56, PCP4, GCOM1, VGLL2, ZNG1F, MYLK3, NOC2L, RNF224, FBXL16,
AP1B1, UBN1, NAMPT

Low expression (459):
RFPL3S, FKSG48, IGSF22, CNBD2, HCG27, BBC3, SLC5A2, NUDT13, STAG3, CYP2C8, BGLAP, ENKUR, PROZ, CCR10, TTLL13, NACA2, LRRC36, ZGLP1, FOXD4, IFI6, FOXD4L4, KCNH3, ZNF763, BEST4, TRPV1,
CCDC183, SLC22A1, VPS13C, ERICH6B, REX1BD, GABRR2, CENPV, SPDYA, APRG1, EVA1B, TAF10, NEU3, POMT2, SYCE1L, HSPB9, KRTAP5-9, C11orf71, PDXP, SLC12A5, GFER, TMEM160, CORT, DNAJB13, KRTAP5-1, ACMSD,
C9orf163, AXDND1, ERICH4, WNT8B, REM2, LIPJ, EFCAB12, STK11, ARL5C, PRR22, FAAP20, FOXD2, ACOT13, HSD17B3, CHKA, SCAND1, NUDCD2, SLC26A1, MZT2B, PRSS1, SLC9A5, H2AC20, SLC6A20, ZNF593, PEX39,
PIERCE1, PDZK1, CHST12, FGFBP3, TSSK3, SLC6A12, MYT1, SLC6A13, SLC10A1, RP9, EMID1, PACSIN1, CTRC, RPS27, SDR39U1, TDRD6, PDE6C, CFAP410, F8A2, ZSCAN2, RHBDD3, SLC9B1, CLDN23, SNRNP70, RPS19BP1,
H2AC15, TPTE2, FSCN3, ANTKMT, TAS2R20, TAS2R4, ZNF579, SAXO2, PSMA8, OCLM, ZFP92, F8A3, GHRL, APOE, LY6S-AS1, LRRC2-AS1, CELF4, PLA2G1B, ZNF580, LY6G5C, PROX2, TAP2, ASMT, BCAN, LBX2,
CPB1, EP400P1, NDUFA3, NUTM2E, GABARAP, AVIL, DNLZ, MAMDC4, FKBP1C, GIGYF1, MADCAM1, RPL38, ADCY10, SLC22A31, ZNF709, MIF, IER5L, ZNF775, ZDHHC2, YJEFN3, NOL4L, GGT7, CNNM3, RAD52, MBOAT4,
SPATA13, ZNF865, TPGS1, C6orf163, ANGPTL3, UQCC5, MASP2, PAN2, AQP11, CLDN9, RABAC1, JTB, FHOD1, C8orf44, FAM151A, ZNF69, GPR61, SPDYE1, SDF4, TTLL2, CRHBP, ALLC, ZNF467, RSAD1, PCSK1N,
CELF5, PCDHB17P, HNRNPCL1, APOC1, NRN1L, GPAT4, TMEM63A, MIA3, DNASE1L2, RGPD2, SNURF, NICOL1, TAS2R10, KIF25, CATSPERZ, SLC5A11, SPMIP3, SELENOT, C6orf52, MTRNR2L1, DPPA4, CCNP, SUPT5H, WEE2, C19orf18,
PF4, PKLR, STKLD1, BRF1, CRIPTO, GRM4, SAXO4, GOLGA8S, MS4A4E, CMTM1, YPEL3, GPR42, FAM229A, ANGPTL6, G6PC2, HYPK, SLFNL1, NLRP9, TSSK6, UBB, SYT5, ANKRD10, STIM2, DMAC1, LCA5L,
DNAI1, DRD4, LIME1, MINPP1, ZNF444, PPP1R35, HTRA4, MUC6, TNS3, CCDC180, RPS26, DDT, THEM4, MRPL41, TMEM256-PLSCR3, EPCIP-AS1, RNASEH2C, NUTM2B, MLEC, BIRC6, RWDD3, CIRBP, CNPY2, ODAD1, TEX22,
STK32C, LRGUK, GALNT8, CLDN3, TMEM187, C4BPA, CNTNAP4, RTTN, MTRNR2L4, PPM1H, ALB, ZBTB18, MDC1, PPM1E, PYROXD2, SLC26A5, PXYLP1, ZNF814, MIOX, OGFR, SCTR, FAM209B, PCDHA12, LGSN, FNDC11,
TMEM72, LINC01590, SNRPA1, PRKCSH, ENGASE, SELENOH, NUTM2A, C1D, SULT1C2, ERICH6, SLC25A37, ZNF319, HERC1, COA5, USF2, KRTAP5-2, MTA1, SLC38A10, BRAT1, EPOR, GRAMD1A, TYK2, ID2, CLDND2, TMEM86A,
DLX6, MADD, NEDD8-MDP1, TOMM20L, NANOS3, C3orf49, SEC31B, TPH1, GPR83, IFT20, C17orf107, PRTG, H1-10, FIZ1, REPIN1, SYT2, PPIAL4A, GHDC, ACRV1, RASL10A, ZNF22, THAP12, CCDC38, LUC7L2, DHPS,
RNFT2, KCNC3, MAPK8IP3, ASCL5, MCM3AP, PIGH, CLEC11A, SCCPDH, CRIP3, SLC46A1, CHRNE, UNKL, ZNF428, SLC7A6OS, CCDC85B, VAMP2, SLC43A1, CCDC154, PIN4, HAGHL, ODAD3, CELA3A, UNC13A, PON1, PTPRCAP,
IRF2BPL, NAT8, POM121L7P, GLI4, TMEM121, BPI, ARFGAP1, PAM16, LYL1, ANKRD34B, LRRD1, WT1, MPPED1, SANBR, SLC25A38, TMEM145, FUS, C18ORF21, ZNF652, C1QTNF1-AS1, CPLX1, LENG8, FZD8, CROCC, MAP10,
NPIPB11, DRC7, ZFR2, C9orf50, DPYS, INAFM1, HPX, MPP1, CELA2B, PPIAL4C, P4HTM, COPG1, C4A, ZNF839, MDS2, DYNC1H1, CST2, FUZ, OCEL1, ST20, MAN2A2, SPTA1, LTC4S, TMEM258, SYT9,
TTC21B, RFPL4A, SH2B1, PLCL2, FOXRED1, LRPAP1, NPB, POU1F1, NHLRC3, CDKN1B, SAC3D1, SLC2A11, DNAJB9, CBS, GORAB, ZNF628, TMEM223, MAST3, PLAC8L1, CNPY3, EQTN, NKAIN4, SLC39A8, BLOC1S5-TXNDC5, NME9,
HDGFL2, C20orf144, RPL37, C4B, COG1, HPCAL1, MYT1L, PABPC1L, ASIP, RNF5, HAUS7, RNASE2, CD320, RBM12B-AS1, NECAB2, P2RX4, SLC5A12, SLC12A1, RPS28, GOLGA8J, FBXL15, KLK2, C1QTNF4, RPAIN, ANGPTL8,
C15orf61, TTC34, CATSPERQ, MYBPC3, ABHD14A, PRR5L, ARHGEF40, DMAP1, LINC03040

Set: esophagus
A muscular tube that in humans is about nine inches (23 centimeters) long and passes from the pharynx down the neck between the trachea and the spinal column and behind the left bronchus where it pierces the diaphragm slightly to the left of the middle line and joins the cardiac end of the stomach. (BRENDA Tissue and Enzyme Source Ontology, BTO_0000959)
